Gene list: mir433
Species: Homo sapiens
Database: Harmonizome dataset GeneRIF Biological Term Annotations
Description: microRNA 433. microRNAs (miRNAs) are short (20-24 nt) non-coding RNAs that are involved in post-transcriptional regulation of gene expression in multicellular organisms by affecting both the stability and translation of mRNAs. miRNAs are transcribed by RNA polymerase II as part of capped and polyadenylated primary transcripts (pri-miRNAs) that can be either protein-coding or non-coding. The primary transcript is cleaved by the Drosha ribonuclease III enzyme to produce an approximately 70-nt stem-loop precursor miRNA (pre-miRNA), which is further cleaved by the cytoplasmic Dicer ribonuclease to generate the mature miRNA and antisense miRNA star (miRNA*) products. The mature miRNA is incorporated into a RNA-induced silencing complex (RISC), which recognizes target mRNAs through imperfect base pairing with the miRNA and most commonly results in translational inhibition or destabilization of the target mRNA. The RefSeq represents the predicted microRNA stem-loop. [provided by RefSeq, Sep 2009] (NCBI Entrez Gene Database, 574034)
Set type: biological term
Association: gene-biological term associations from literature-supported statements describing functions of genes
Measurement: association by literature curation

Genes (6):
- CFTR (CF transmembrane conductance regulator)
- CREB1 (cAMP responsive element binding protein 1)
- FGF20 (fibroblast growth factor 20)
- GBP2 (guanylate binding protein 2)
- MIR127 (microRNA 127)
- MIR433 (microRNA 433)
